# ATP2B2-IT2

Organism: Homo sapiens
Source: Enrichr library lncHUB lncRNA Co-Expression
Set type: genes whose expression correlates most with the named gene across public RNA-seq samples
Resource: https://amp.pharm.mssm.edu/lnchub/

Genes (100):
- CCDC144A (coiled-coil domain containing 144A)
- C10orf62 (chromosome 10 open reading frame 62)
- MAN2A1 (mannosidase alpha class 2A member 1)
- TAS2R13 (taste 2 receptor member 13)
- ATP6V1A (ATPase H+ transporting V1 subunit A)
- CIMIP4 (ciliary microtubule inner protein 4)
- OR1B1 (olfactory receptor family 1 subfamily B member 1)
- CETN1 (centrin 1)
- OR1L8 (olfactory receptor family 1 subfamily L member 8)
- HMGB4 (high mobility group box 4)
- ATP6V0D2 (ATPase H+ transporting V0 subunit d2)
- CHIC1 (cysteine rich hydrophobic domain 1)
- CDH7 (cadherin 7)
- ACSS3 (acyl-CoA synthetase short chain family member 3)
- INPP4B (inositol polyphosphate-4-phosphatase type II B)
- LRRC9 (leucine rich repeat containing 9)
- NFAT5 (nuclear factor of activated T cells 5)
- PRM1 (protamine 1)
- CCDC70 (coiled-coil domain containing 70)
- ZNF431 (zinc finger protein 431)
- ZNF99 (zinc finger protein 99)
- P3R3URF (PIK3R3 upstream open reading frame)
- ABCA5 (ATP binding cassette subfamily A member 5)
- GPRIN3 (GPRIN family member 3)
- DGKI (diacylglycerol kinase iota)
- PICALM (phosphatidylinositol binding clathrin assembly protein)
- SPACA1 (sperm acrosome associated 1)
- FAM24A (family with sequence similarity 24 member A)
- STPG2 (sperm tail PG-rich repeat containing 2)
- ACTL7B (actin like 7B)
- LRFN5 (leucine rich repeat and fibronectin type III domain containing 5)
- HS6ST3 (heparan sulfate 6-O-sulfotransferase 3)
- PPP3R2 (protein phosphatase 3 regulatory subunit B, beta)
- RNF152 (ring finger protein 152)
- SPMIP2 (sperm microtubule inner protein 2)
- TMEM33 (transmembrane protein 33)
- TRMT9B (tRNA methyltransferase 9B (putative))
- TEX44 (testis expressed 44)
- ZNF91 (zinc finger protein 91)
- ANKRD7 (ankyrin repeat domain 7)
- SYT10 (synaptotagmin 10)
- PDHA2 (pyruvate dehydrogenase E1 subunit alpha 2)
- PGK2 (phosphoglycerate kinase 2)
- ZBTB20 (zinc finger and BTB domain containing 20)
- IQCF3 (IQ motif containing F3)
- SCP2D1 (SCP2 sterol binding domain containing 1)
- KIF2B (kinesin family member 2B)
- THSD7A (thrombospondin type 1 domain containing 7A)
- ELOA2 (elongin A2)
- MOB1B (MOB kinase activator 1B)
- SLC16A7 (solute carrier family 16 member 7)
- YAF2 (YY1 associated factor 2)
- MSH4 (mutS homolog 4)
- PRM2 (protamine 2)
- H1-7 (H1.7 linker histone)
- ZNF728 (zinc finger protein 728)
- ACTL7A (actin like 7A)
- PPM1L (protein phosphatase, Mg2+/Mn2+ dependent 1L)
- PRR30 (proline rich 30)
- ACTRT2 (actin related protein T2)
- ZNF493 (zinc finger protein 493)
- GK2 (glycerol kinase 2)
- MRGPRD (MAS related GPR family member D)
- PDE4D (phosphodiesterase 4D)
- UBE2Q2P16 (UBE2Q2 pseudogene 16)
- UBQLN3 (ubiquilin 3)
- PHF7 (PHD finger protein 7)
- TSPAN5 (tetraspanin 5)
- PPARGC1A (PPARG coactivator 1 alpha)
- ZYG11B (zyg-11 family member B, cell cycle regulator)
- TEX38 (testis expressed 38)
- ACTL9 (actin like 9)
- BOD1L2 (biorientation of chromosomes in cell division 1 like 2)
- ERP27 (endoplasmic reticulum protein 27)
- C16orf78 (chromosome 16 open reading frame 78)
- TEX12 (testis expressed 12)
- MINDY2 (MINDY lysine 48 deubiquitinase 2)
- CUL5 (cullin 5)
- REDIC1 (regulator of DNA class I crossover intermediates 1)
- IL5 (interleukin 5)
- CLNK (cytokine dependent hematopoietic cell linker)
- BPIFA3 (BPI fold containing family A member 3)
- CR1L (complement C3b/C4b receptor 1 like)
- KIAA1328 (KIAA1328)
- POM121L12 (POM121 transmembrane nucleoporin like 12)
- SNX13 (sorting nexin 13)
- AP5M1 (adaptor related protein complex 5 subunit mu 1)
- UNC13C (unc-13 homolog C)
- TPD52L3 (TPD52 like 3)
- ELOA3BP (elongin A3 family member B, pseudogene)
- ZNRF4 (zinc and ring finger 4)
- ELOA3DP (elongin A3 family member D, pseudogene)
- IRGC (immunity related GTPase cinema)
- PLCZ1 (phospholipase C zeta 1)
- CNTNAP5 (contactin associated protein family member 5)
- ZDHHC23 (zDHHC palmitoyltransferase 23)
- PLCL2 (phospholipase C like 2)
- ZNF208 (zinc finger protein 208)
- OXCT1 (3-oxoacid CoA-transferase 1)
- LIN7A (lin-7 cell polarity scaffold A)
